1-alkyl-2-acetylglycerophosphocholine esterase complex (GO:0008247)
Mus musculus, miEAA, GO Annotations indirect mature

microRNAs (23):
mmu-miR-706, mmu-miR-1933-3p, mmu-miR-466d-3p, mmu-miR-30e-5p, mmu-miR-149-5p, mmu-miR-7b-5p, mmu-miR-181a-5p, mmu-miR-694, mmu-miR-425-5p, mmu-miR-340-5p, mmu-miR-541-5p, mmu-miR-10a-5p, mmu-miR-431-5p, mmu-miR-136-5p, mmu-miR-200b-3p, mmu-miR-3082-5p, mmu-miR-339-5p, mmu-miR-466a-3p, mmu-miR-10b-5p, mmu-miR-15a-5p, mmu-miR-200a-3p, mmu-miR-301b-3p, mmu-miR-669e-5p
